Organism: Drosophila melanogaster
Source: FlyEnrichr library GO Biological Process 2018
Set type: genes annotated to a Gene Ontology biological process

Genes (9):
conu, dos, edl, Nf1, RapGAP1, Rgl, RhoGAP54D, Rlip, Uba1

Gene list: regulation of small GTPase mediated signal transduction (GO:0051056)
